protein-hormone receptor activity
Danio rerio, Gene Ontology annotations

Combining with a protein hormone to initiate a change in cell activity.

Identifier: GO:0016500
Parent terms: is a signaling receptor activity
Child terms with annotated genes: gonadotropin-releasing hormone receptor activity (4); insulin receptor activity (2); melanin-concentrating hormone receptor activity (2)
Aspect: molecular function
Evidence codes: IEA electronic annotation

Genes annotated directly: enables, IEA (6):
extl3, gnrhr1, gnrhr3, gnrhr4, lgr4, lgr6

Further genes annotated to more specific terms (5):
- gpr173 (G protein-coupled receptor 173)
- mchr1b (melanin-concentrating hormone receptor 1b)
- mchr1a (melanin-concentrating hormone receptor 1a)
- igf1rb (insulin like growth factor 1b receptor)
- insra (insulin receptor a)
